Organism: Homo sapiens
Source: ChEA3 tissue library, prostate
Content: genes co-expressed with the factor in samples of this tissue

Co-expressed genes (300):
MINDY2 ZNF570 ETFBKMT MIGA1 ZNF268 NEK8 ZNF320 ZNF20 ZNF766 TRMT10B TBXA2R TFDP2 CCDC62 TMEM192 ZNF106 P2RX7 CPEB3 NANOG RP11-473P24.2 ARID4B DYDC1 SNX29P2 LRTOMT SGK3 ZNF546
CYP2B6 ZNF70 ZNF382 ZNF791 DAAM1 SALL4P7 NFIA KDM5A NOX4 GABPB2 RP11-34P1.1 ZNF611 THAP6 SFXN2 RP11-266I3.1 ZNF674 ZNF829 NEK5 BIVM RP11-1099M24.7 MLH3 CCAR1 SLC5A10 ZNF559 ZNF554
PPM1K SLC25A16 AC091493.1 ZDHHC17 AC016712.1 ZBTB25 ZNF99 ZNF788P PAN3 EXD1 ZBTB44 KCTD19 MOV10L1 DAND5 TASL ZNF429 IKZF3 SCAF11 ZNF542P FSD2 RP11-444E17.6 DLEU1 RSPH3 C8orf44 SENP6
CENATAC MAN1A2 RP11-44D5.1 AL590762.11 AC141586.5 SLC25A45 ZNF567 ABHD18 PCBD2 MEFV ZNF813 MRPS17P1 ZNF396 POU2F1 TARS3 TBC1D27P ZNF844 ZNF44 ZNF426 CABP4 ZNF430 ZBTB8A ZNF431 POLI HINT3
GPR12 ANKS1B PTGES3L DMAC2L DNASE1 PPIL6 SNX29 DZANK1 KCNRG IFT81 ABHD13 RP11-468E2.4 ZNF141 IBA57 RRP8 STOML1 SLC38A6 ZNF75BP SLC16A10 CTD-2026D20.3 PSPN WDR31 PAG1 PAAF1 ZNF566
GRK3 ZNF641 HERC2P5 RLIMP1 C14orf132 VPS35L ZNF713 KRABD5 CA5A ZNF568 MAPKAPK5 SPRYD4 PCDHB1 SLC24A4 KRT18P62 SLC60A2 SLC2A11 ZNF329 RP11-791G16.2 ADGRD2 ZBTB37 EFCAB11 PNRC2P1 ZC3H6 NSRP1
PUS7L ING5 PURA CRPPA UTP14C NPAS4 HERC2P8 PTGIR C16orf89 GPALPP1 ZNF500 EEF2K CACNA1A PPP1R3E DNAL1 ZNF708 ZFP14 CTC1 COX18 NLRC3 SMAD9 ZNF85 C2orf81 CSKMT ZNF225
ZNF556 ZNF69 RP4-701O16.5 ZNF563 HYKK CH17-125A10.1 ZNF850 ZNF124 TRIM13 ITFG2 ABCC9 PHIP ZNF506 NPM1P14 WDR73 BCAS4 ZNF486 FAM227A ZNF557 BBIP1 DPH6 ZDHHC24 LRRC49 ZNF254 RPL29P25
AP3B2 FAM186A ZNF84 ATP6V0A2 ZFP82 ZNF33B TMEM266 GOLGA6L9 ZNF573 IPO5P1 ZNF100 STAG3L2 ZDHHC15 CHMP4BP1 ZFP30 ZNF280D GPR132 DSTYK MON2 BICD1 ZNF785 CCNL1 ZSCAN5A ZNF891 TRMT9B
FCGR2A FRMPD1 LRRN4CL PLEKHA5 ANKK1 GPR155 ATM GPR85 ZNF37A RPS6KL1 RP11-390M11.1 CCDC186 TRIM72 ZNF8 TMEM116 TIPE3 ZNF101 PHACTR1 BORCS7 LRRC19 MTMR10 NIM1K DUXA ZNF43 RP11-737O24.3
TM2D3 MTCO1P25 ARL11 CORIN PHKB CSF2RA NHLRC2 C5AR2 CTD-2245F17.3 SPATA7 SCAI AIPL1 ZNF626 ZNF527 RP11-302B13.5 EIF1AXP2 SLC35A3 DHODH TMC5 TMEM145 MPV17L GOLGA6L5P RAD51D RP11-1094M14.7 RP11-345J4.3
SERBP1P1 ZNF793 GFOD2 ERCC4 ABC13-47656900H15.1 CREBRF IL6STP1 MYO9A FAM227B SAG PIGM SCN3B ZNF347 AC009950.1 CEP162 DENND4C WDR7 PLEKHD1 MTND6P2 ACTR3C CH507-42P11.1 RP11-15G8.1 LRRC57 RUNDC1 UEVLD

Transcription factor: SETDB2 (SET domain bifurcated histone lysine methyltransferase 2)
